Transcription factor: GLYR1 (glyoxylate reductase 1 homolog)
Species: Homo sapiens
Database: ChEA3 tissue library, skin
Content: genes co-expressed with the factor in samples of this tissue

Co-expressed genes (300):
KHSRP, PTBP1, CARM1, U2AF2, LLGL1, CCAR2, BAG6, HIRA, PRRC2A, USP5, STRN4, CALM3, TRIM28, MTA1, FBXL19, NACC1, SMARCD1, GANAB, PSMD3, DCAF15, SRRT, NEURL4, ATXN7L3, UBTF, SF3A2,
VARS1, EIF4G1, UPF1, ZNF512B, PRPF19, SMARCB1, ACIN1, SF3B2, SF3A1, CNOT3, PRKCSH, HNRNPAB, SIN3B, ATXN2L, PES1, SCAF1, UBA1, PBX2, DAZAP1, SUPT5H, SYMPK, MTA2, RAVER1, LSM14B, CHERP,
PPP6R1, CTB-50L17.10, RAB35, SMARCA4, SART1, SF1, LMNB2, SNRNP70, ZBTB12, HNRNPL, HNRNPUL2-BSCL2, DDX54, REXO1, PPP2R1A, SAFB, HNRNPUL1, HCFC1, ZC3H7B, ILF3, TCF3, BAHD1, DNAJC11, VCP, CLPTM1, PPP5C,
TAOK2, DBN1, PRKACA, DDX23, KLC2, SGTA, PLCB3, WDR6, EWSR1, SSRP1, SZRD1, RANGAP1, HNRNPM, ZC3H18, HDGF, TELO2, WDR5, DAG1, CPSF7, NDOR1, YBX1, NELFB, MCM2, SENP3, MLLT1,
SPINDOC, ADD1, CDC37, FZR1, DHX37, PTMS, CSNK1G2, UBE2I, BTBD2, PPM1G, DLST, FLNA, ARF3, GNAI2, ATN1, NLGN2, MAPKAPK2, ACTN4, MED24, PHRF1, GSK3A, EIF3B, INPPL1, NUP188, DHX38,
MYBBP1A, SNRNP200, INTS1, NMT1, FKBP8, CHTF8, POLRMT, RNF40, CDC42BPB, YKT6, SF3B4, RHOT2, ZNF653, ARHGDIA, GBF1, CDK16, STARD3, EDC4, CASKIN2, GNB1, RAB5C, GDI1, RALY, PFKL, EIF5A,
RANBP3, TRAF7, RAB1B, ANAPC2, EEF2, CFL1, POLD1, QSOX2, AP2A1, DGKZ, CIC, KIFC1, NOMO1, TCOF1, RABL6, CTC-281F24.5, PLCG1, NCLN, PELP1, CLPTM1L, DLG4, SCRIB, PLXNB2, TMEM259, TOMM40,
THOP1, PTPA, BSG, ELAC2, CPSF1, MBD3, PTOV1, LONP1, INO80E, MED25, LMNB1, PRMT1, SEPTIN9, KLHL25, SUPT6H, CLUH, GTF3C1, AP3D1, SEC61A1, PPP1R9B, EIF4H, PCNX3, WDR82, GCN1, TRPC4AP,
TMEM184B, ZNF865, PFN1, GNB2, E2F4, ERF, WIZ, PRPF8, TAF15, PDAP1, NDST1, SMG5, GTF2F1, MED16, NECTIN2, PCBP1, ATAD3A, CIZ1, BCAR1, P4HB, GALNT2, CAPN15, ANKRD52, TNPO2, NOP9,
TAB1, RBM42, MCM5, PTPN23, MAZ, TBC1D9B, ABL1, POLR2A, GNAS, TAF6L, PKM, XPO6, LIG1, PPP4C, GNA12, GTF2H4, FAM171A2, DGCR2, TSSK5P, RBM38, LRP5, AP1B1, CMTR1, HGS, SETD1A,
LASP1, RBM10, STIP1, CAD, ARVCF, SREBF2, SNRPA, NOC2L, SDF4, MTCH1, ARFGAP1, CTXN1, USP19, BRSK1, SCYL1, RPA1, DDB1, ALYREF, CHMP4B, GNA11, AKAP8L, ZNF777, MGAT4B, CALR, PDIA3,
ZDHHC18, PIP5K1A, NUCB1, TAF6, RAB11FIP3, CLASRP, TMEM94, TACC3, SYNGAP1, KLHDC3, SND1, ZNF598, SBF1, LRFN4, MFN2, CHMP1A, CEP131, WDR45B, HSF1, TTLL12, AKT2, KDM5C, CDH24, SPATA25, GMEB2
